Organism: Homo sapiens
Source: ChEA3 tissue library, breast
Content: genes co-expressed with the factor in samples of this tissue

Co-expressed genes (299):
GGT7, PLEKHM2, KLF7, HDAC5, PITPNM2, DLG4, USF2, STIM1, KCNQ1, NAB2, SLCO3A1, RP11-494M8.1, OR8T1P, RP11-468N14.6, CTD-2620I22.2, IGLV8OR8-1, AC108938.5, OR10J1, RP11-452K12.6, OR5D3, MTND6P1, AC008173.1, OR10AB1P, AMELY, CIMIP7,
PIGPP2, RP11-703P11.1, SIGLEC7, MIPEPP2, OR4C50P, RP1-127L4.10, OR7G15P, RP11-147B8.1, RPS15AP7, SLC10A4, RP11-308N19.5, GAPDHP34, OR4S2, PRSS58, RP11-548K12.12, RP11-432M8.1, OR13C7, OR4C2P, FDPSP6, C11orf42, DUSP26, OR7E148P, ATG3P1, RPA2P2, OR2AM1P,
RBM17P3, CTD-2533K21.3, OR52H2P, MIX23P2, RP11-235D19.4, MT1JP, RP11-558F24.2, GPR6, RP11-611O2.2, RP11-30P21.2, OR4D2, OR9M1P, TPM3P3, OR2AT2P, OR7G3, RCVRN, UBQLN3, OR2M7, KCNJ18, KCNG2, RP11-632K21.3, OR2S2, RPS23P1, MTCO2P6, RP11-125H8.1,
OR1L6, ABHD17AP4, C16orf90, LHX5, TGFB1, OR52Z1, OR11H4, OR2F1, ACVRL1, HSPD1P14, RNF157, RP11-456N14.6, RP11-40H19.1, TSKS, DNAJC19P9, RP11-548K12.13, OR4D1, OR52N4, OR10J3, HK2P1, CCDC70, FSHB, OR2T34, PTTG2, FOXB2,
RTL1, OR10J8P, COX6CP2, RBM22P12, AP004289.2, KLF16, RP11-747I9.1, OR3A1, SOX30, NYAP1, NAP1L5, GPR45, BHLHE22, PLD2, RP11-265B8.5, RP1-142F18.2, RP11-560I19.2, OR4D7P, IFITM5, BMS1P21, CFAP65, C22orf31, HNRNPCP7, TAAR8, BTF3P11,
NDUFS8, OR1J1, RP11-384B12.2, HMX3, CYP26A1, RP11-735A19.2, KCTD8, MRPS11P1, NRXN1, CNGA2, RP11-178D12.2, RP11-368M16.10, EEF1A1P32, CTD-2613O8.1, RP11-306K13.1, OR2D2, CTD-2270N23.1, OR7C2, AC006026.9, CH507-210P18.3, SIGLEC17P, GJA8, RBM10, RPL7P34, RPSAP44,
DUX4L4, ULBP3, CCDC60, TRPM2, CACYBPP1, OR7A3P, BRINP1, CACNA1I, ENO4, CTD-2290P7.1, CTD-2054N24.1, AC092573.2, FRZB, ZNF736P9Y, FAM27E3, LRFN1, WDR81, CAMKV, NPM1P10, KDM4E, RABEPKP1, BRD7P2, ADAT3, GTF3AP1, KLF7P1,
SPRR2B, C1QL4, SUN2, PGAM2, SYT2, SERTM1, FEV, SLC16A6P1, HNRNPCP3, EEF1A1P33, OR52K3P, MT1M, HROB, CTIF, AP1B1P1, ASIC5, CTNND2, NDFIP1P1, FAM219A, RNF126, KCNQ4, OR52U1P, AP2A2, SELENON, AAAS,
FAM186B, RP11-69L16.5, OR10J2P, COL18A1, DCHS1, ACOD1, LZTS2, ARMC12, ZSWIM9, ADRA1A, SSU72L6, TM6SF2, PGAM1P5, OR51D1, NPM1P17, RNPEPL1, TRAV13-2, VEZF1P1, R3HDM2P2, CD2BP2, SPATC1, MTCO1P31, TCP11X3P, SNX33, RP11-341A11.3,
RP11-6L6.2, SKI, DGCR2, OR2AT1P, RP11-401E5.2, IGHV1OR15-9, COL4A2, RP11-173G21.1, TSPAN9, ACAA1, CCL15, SPRR2F, SCAP, CRYBA1, KATNB1, SCN4A, SH2D3C, NUCB1, FURIN, SAP18P2, AC115115.4, OR52E8, RHOH, GRIN2D, HSPG2,
PRKACG, RP11-973N13.2, ZNF668, HS6ST1, AC005559.3, OR8C1P, RP4-576H24.4, ZNF853, AC012497.2, DNAI1, AKAP3, TSHZ3, PHF2, SYNPO, C1RL, MTCO1P6, OR2T6, KLK13, GARIN2, OR1E3, CADM4, HDAC7, ZNF358, UNC5CL, TGFBR3,
ADD1, RP11-497J7.1, WDTC1, SORBS3, TRPM3, VASH1, TTC9B, SST, C8orf58, TMEM184B, SHC1, GDPD5, ZDHHC1, LRP3, RP11-241F15.5, PAPPA2, SALL4P1, LRP1, OR2T3, PDGFRB, OR52E5, RPL7AP6, RP11-358N4.3, MAPKAPK3

Transcription factor: ZBED1 (zinc finger BED-type containing 1)
